response to thyroxine
Homo sapiens, Gene Ontology annotations

A change in state or activity of a cell or an organism (in terms of movement, secretion, enzyme production, gene expression, etc.) as a result of a thyroxine stimulus.

Identifier: GO:0097068
Synonyms: response to T4; response to T4 stimulus; response to thyroxine stimulus
Parent terms: is a response to amino acid; is a response to thyroid hormone; is a response to oxygen-containing compound; is a response to L-phenylalanine derivative
Child terms with annotated genes: cellular response to thyroxine stimulus (2)
Aspect: biological process
Evidence codes: IEA electronic annotation

Genes annotated directly (3):
- TOMM70 (translocase of outer mitochondrial membrane 70): involved in, IEA
- F7 (coagulation factor VII): involved in, IEA
- HSPA9 (heat shock protein family A (Hsp70) member 9): involved in, IEA

Further genes annotated to more specific terms (2):
- GCLC (glutamate-cysteine ligase catalytic subunit)
- GCLM (glutamate-cysteine ligase modifier subunit)
